Abnormal clavicle morphology
Homo sapiens, Human Phenotype Ontology gene annotations

Any abnormality of the clavicles (collar bones).

Identifier: HP:0000889
Synonyms: Abnormal clavicles; Abnormal collarbone; Abnormality of the clavicle
Parent terms: is a Abnormal thorax morphology
Child terms with annotated genes: Long clavicle (15); Lateral clavicle hook (16); Progressive clavicular acroosteolysis (3); Broad clavicle (11); Straight clavicle (8); Medial widening of clavicle (1); Thin clavicle (6); Aplasia/Hypoplasia of the clavicles (55); Undulate clavicle (1); Clavicular pseudarthrosis (2); Clavicular sclerosis (2); Thickened cortex of the clavicle (1)

Genes with this phenotype in their diseases (32):
- ANTXR1 (ANTXR cell adhesion molecule 1): GAPO syndrome (ORPHA:2067, frequent)
- BCOR (BCL6 corepressor): Microphthalmia, Lenz type (ORPHA:568, occasional)
- CEP120 (centrosomal protein 120): Jeune syndrome (ORPHA:474, frequent)
- CTSK (cathepsin K): Pycnodysostosis (ORPHA:763, occasional)
- DYNC2H1 (dynein cytoplasmic 2 heavy chain 1): Jeune syndrome (ORPHA:474, frequent)
- DYNC2I1 (dynein 2 intermediate chain 1): Jeune syndrome (ORPHA:474, frequent)
- DYNC2I2 (dynein 2 intermediate chain 2): Jeune syndrome (ORPHA:474, frequent)
- DYNC2LI1 (dynein cytoplasmic 2 light intermediate chain 1): Jeune syndrome (ORPHA:474, frequent)
- EFNB1 (ephrin B1): Craniofrontonasal dysplasia (ORPHA:1520, frequent)
- FGFR1 (fibroblast growth factor receptor 1): Osteoglosphonic dysplasia (ORPHA:2645, frequent)
- FGFR3 (fibroblast growth factor receptor 3): Severe achondroplasia-developmental delay-acanthosis nigricans syndrome (ORPHA:85165, frequent)
- FKBP10 (FKBP prolyl isomerase 10): Kuskokwim syndrome (ORPHA:1149, occasional)
- GJA1 (gap junction protein alpha 1): Oculodentodigital dysplasia (ORPHA:2710, occasional)
- GLI3 (GLI family zinc finger 3): Acrocallosal syndrome (ORPHA:36, occasional)
- IDUA (alpha-L-iduronidase): Hurler syndrome (ORPHA:93473, frequent)
- IFT140 (intraflagellar transport 140): Jeune syndrome (ORPHA:474, frequent)
- IFT172 (intraflagellar transport 172): Jeune syndrome (ORPHA:474, frequent)
- IFT80 (intraflagellar transport 80): Jeune syndrome (ORPHA:474, frequent)
- KIAA0753 (KIAA0753): Jeune syndrome (ORPHA:474, frequent)
- KIF7 (kinesin family member 7): Acrocallosal syndrome (ORPHA:36, occasional)
- LRP5 (LDL receptor related protein 5): Hyperostosis corticalis generalisata (ORPHA:3416, very frequent)
- NAA10 (N-alpha-acetyltransferase 10, NatA catalytic subunit): Microphthalmia, Lenz type (ORPHA:568, occasional)
- RNU12 (RNA, U12 small nuclear): Craniosynostosis-anal anomalies-porokeratosis syndrome (ORPHA:85199, very frequent)
- SETBP1 (SET binding protein 1): Schinzel-Giedion syndrome (ORPHA:798, occasional)
- SLC26A2 (solute carrier family 26 member 2): Diastrophic dysplasia (ORPHA:628, very frequent)
- SOST (sclerostin): Hyperostosis corticalis generalisata (ORPHA:3416, very frequent)
- TBX3 (T-box transcription factor 3): Ulnar-mammary syndrome (ORPHA:3138, occasional)
- TBX5 (T-box transcription factor 5): Holt-Oram syndrome (ORPHA:392, very frequent)
- TNFRSF11A (TNF receptor superfamily member 11a): Juvenile Paget disease (ORPHA:2801, very frequent)
- TNFRSF11B (TNF receptor superfamily member 11b): Juvenile Paget disease (ORPHA:2801, very frequent)
- TTC21B (tetratricopeptide repeat domain 21B): Jeune syndrome (ORPHA:474, frequent)
- WDR19 (WD repeat domain 19): Jeune syndrome (ORPHA:474, frequent)

Genes in whose patients this phenotype was looked for and not seen (1):
- WNT3 (Wnt family member 3): tetraamelia syndrome 1 (OMIM:273395, 0/3)

Further genes annotated to more specific terms (85):
- ALX4 (ALX homeobox 4)
- AMER1 (APC membrane recruitment protein 1)
- ARSK (arylsulfatase family member K)
- ATP7A (ATPase copper transporting alpha)
- B4GALT7 (beta-1,4-galactosyltransferase 7)
- BANF1 (barrier to autointegration nuclear assembly factor 1)
- BGN (biglycan)
- BMPR1A (bone morphogenetic protein receptor type 1A)
- CBFB (core-binding factor subunit beta)
- CCN2 (cellular communication network factor 2)
- CDC42BPB (CDC42 binding protein kinase beta)
- CDC45 (cell division cycle 45)
- CDC6 (cell division cycle 6)
- CDT1 (chromatin licensing and DNA replication factor 1)
- CHD4 (chromodomain helicase DNA binding protein 4)
- CHRNG (cholinergic receptor nicotinic gamma subunit)
- COL11A1 (collagen type XI alpha 1 chain)
- COL1A1 (collagen type I alpha 1 chain)
- CSPP1 (centrosome and spindle pole associated protein 1)
- DCHS1 (dachsous cadherin-related 1)
- DLK1 (delta like non-canonical Notch ligand 1)
- DNMT3B (DNA methyltransferase 3 beta)
- DUX4 (double homeobox 4)
- DUX4L1 (double homeobox 4 like 1 (pseudogene))
- DYNLT2B (dynein light chain Tctex-type 2B)
- FAT4 (FAT atypical cadherin 4)
- FBXL3 (F-box and leucine rich repeat protein 3)
- FGFR2 (fibroblast growth factor receptor 2)
- FIG4 (FIG4 phosphoinositide 5-phosphatase)
- FLNA (filamin A)
- FLNB (filamin B)
- FRG1 (FSHD region gene 1)
- GMNN (geminin DNA replication inhibitor)
- HHAT (hedgehog acyltransferase)
- HOXD13 (homeobox D13)
- HPGD (15-hydroxyprostaglandin dehydrogenase)
- IFT81 (intraflagellar transport 81)
- INPPL1 (inositol polyphosphate phosphatase like 1)
- INTU (inturned planar cell polarity protein)
- KIAA0586 (KIAA0586)
- LBR (lamin B receptor)
- LEMD2 (LEM domain nuclear envelope protein 2)
- LMNA (lamin A/C)
- LRRK1 (leucine rich repeat kinase 1)
- MBD5 (methyl-CpG binding domain protein 5)
- MEG3 (maternally expressed 3)
- MMP14 (matrix metallopeptidase 14)
- MMP2 (matrix metallopeptidase 2)
- MSX2 (msh homeobox 2)
- MYSM1 (Myb like, SWIRM and MPN domains 1)
- NEK1 (NIMA related kinase 1)
- NSDHL (NAD(P) dependent 3-beta-hydroxysteroid dehydrogenase NSDHL)
- ORC1 (origin recognition complex subunit 1)
- ORC4 (origin recognition complex subunit 4)
- ORC6 (origin recognition complex subunit 6)
- PCNT (pericentrin)
- PIGL (phosphatidylinositol glycan anchor biosynthesis class L)
- PORCN (porcupine O-acyltransferase)
- PTDSS1 (phosphatidylserine synthase 1)
- PTEN (phosphatase and tensin homolog)
- PTH1R (parathyroid hormone 1 receptor)
- RBM8A (RNA binding motif protein 8A)
- RNU4ATAC (RNA, U4atac small nuclear)
- RSPO2 (R-spondin 2)
- RTL1 (retrotransposon Gag like 1)
- RUNX2 (RUNX family transcription factor 2)
- SALL4 (spalt like transcription factor 4)
- SCARF2 (scavenger receptor class F member 2)
- SFRP4 (secreted frizzled related protein 4)
- SH3PXD2B (SH3 and PX domains 2B)
- SKI (SKI proto-oncogene)
- SLC35D1 (solute carrier family 35 member D1)
- SLC6A1 (solute carrier family 6 member 1)
- SLC6A11 (solute carrier family 6 member 11)
- SMCHD1 (structural maintenance of chromosomes flexible hinge domain containing 1)
- SRCAP (Snf2 related CREBBP activator protein)
- TBCE (tubulin folding cofactor E)
- TBX15 (T-box transcription factor 15)
- TRIP11 (thyroid hormone receptor interactor 11)
- TRPV4 (transient receptor potential cation channel subfamily V member 4)
- TWIST1 (twist family bHLH transcription factor 1)
- VAC14 (VAC14 component of PIKFYVE complex)
- WNT7A (Wnt family member 7A)
- XYLT1 (xylosyltransferase 1)
- ZMPSTE24 (zinc metallopeptidase STE24)
